Organism: Mus musculus
Source: miEAA, miRTarBase mature

microRNAs (11):
mmu-miR-1195, mmu-miR-19b-3p, mmu-miR-24-3p, mmu-miR-26a-5p, mmu-miR-3082-5p, mmu-miR-3089-5p, mmu-miR-362-5p, mmu-miR-540-5p, mmu-miR-665-3p, mmu-miR-7b-5p, mmu-miR-804

microRNA set: Abi2
